# Leber congenital amaurosis 17

Organism: Rattus norvegicus
Source: Rat Genome Database disease ontology annotations
Evidence codes: ISO sequence orthology

A Leber congenital amaurosis that has material basis in mutation in the GDF6 gene on chromosome 8q22.

Genes annotated directly (1):
- Gdf6 (growth differentiation factor 6): ISO from OMIM; ISO from ClinVar PMID:18425797

Identifier: DOID:0110217
Synonyms: LCA17
Parent terms: is a autosomal recessive disease; is a Leber congenital amaurosis
